Organism: Macaca mulatta
Source: Gene Ontology annotations
Aspect: molecular function
Evidence codes: IBA biological aspect of ancestor

Genes annotated directly (1):
- IL9 (interleukin 9): enables, IBA

GO term: interleukin-9 receptor binding
Binding to an interleukin-9 receptor.
Identifier: GO:0005140
Parent terms: is a cytokine receptor binding; is a growth factor receptor binding
